Gene set: Golgi vesicle transport (GO:0048193)
Species: Caenorhabditis elegans
Database: WormEnrichr library GO Biological Process AutoRIF
Set type: genes linked to the term through PubMed papers that mention both

Genes (26):
cccp-1 cdc-42 gck-1 kri-1 lrk-1 maa-1 mrck-1 nstp-5 par-6 pkc-3 rab-6.2 ric-19 rme-1 rund-1 sel-2 snx-3 sqv-7 tbc-8 tgn-38 toca-1 toca-2 unc-108 unc-23 unc-46 unc-47
wve-1
